Gene list: RRNA Processing (GO:0006364)
Organism: Homo sapiens
Source: Enrichr library GO Biological Process 2026
Set type: genes annotated to a Gene Ontology biological process
Resource: http://www.geneontology.org/

Genes (137):
- HEATR1 (HEAT repeat containing 1)
- LAS1L (LAS1 like ribosome biogenesis factor)
- EMG1 (EMG1 N1-specific pseudouridine methyltransferase)
- FBL (fibrillarin rRNA 2'-O-methyltransferase)
- IMP3 (IMP U3 small nucleolar ribonucleoprotein 3)
- PWP2 (PWP2 small subunit processome component)
- RPS24 (ribosomal protein S24)
- SART1 (spliceosome associated factor 1, recruiter of U4/U6.U5 tri-snRNP)
- RPL27 (ribosomal protein L27)
- LYAR (Ly1 antibody reactive)
- EIF6 (eukaryotic translation initiation factor 6)
- WDR74 (WD repeat domain 74)
- MRM1 (mitochondrial rRNA methyltransferase 1)
- RPS15 (ribosomal protein S15)
- PES1 (pescadillo ribosomal biogenesis factor 1)
- NSA2 (NSA2 ribosome biogenesis factor)
- NSUN4 (NOP2/Sun RNA methyltransferase 4)
- GEMIN4 (gem nuclear organelle associated protein 4)
- EXOSC9 (exosome component 9)
- MYG1 (MYG1 exonuclease)
- WDR46 (WD repeat domain 46)
- UTP4 (UTP4 small subunit processome component)
- PNO1 (partner of NOB1 homolog)
- NGDN (neuroguidin)
- NOL11 (nucleolar protein 11)
- EXOSC3 (exosome component 3)
- RRP9 (ribosomal RNA processing 9, U3 small nucleolar RNA binding protein)
- WDR75 (WD repeat domain 75)
- NOL6 (nucleolar protein 6)
- RPS27 (ribosomal protein S27)
- EXOSC7 (exosome component 7)
- NAT10 (N-acetyltransferase 10)
- TBL3 (transducin beta like 3)
- WDR36 (WD repeat domain 36)
- KRR1 (KRR1 small subunit processome component)
- TSR3 (TSR3 ribosome maturation factor)
- POP4 (POP4 ribonuclease P/MRP subunit)
- MRTO4 (MRT4 homolog, ribosome maturation factor)
- WDR3 (WD repeat domain 3)
- RPS6 (ribosomal protein S6)
- NOP58 (NOP58 ribonucleoprotein)
- RPL7 (ribosomal protein L7)
- RRP15 (ribosomal RNA processing 15 homolog)
- BMS1 (BMS1 ribosome biogenesis factor)
- EBNA1BP2 (EBNA1 binding protein 2)
- NOP2 (NOP2 nucleolar protein)
- AATF (apoptosis antagonizing transcription factor)
- RIOK1 (RIO kinase 1)
- EXOSC10 (exosome component 10)
- SNU13 (small nuclear ribonucleoprotein 13)
- FCF1 (FCF1 rRNA-processing protein)
- MRM3 (mitochondrial rRNA methyltransferase 3)
- PELP1 (proline, glutamate and leucine rich protein 1)
- SRFBP1 (serum response factor binding protein 1)
- DDX52 (DExD-box helicase 52)
- RPS19 (ribosomal protein S19)
- IMP4 (IMP U3 small nucleolar ribonucleoprotein 4)
- RPUSD4 (RNA pseudouridine synthase D4)
- WDR18 (WD repeat domain 18)
- RPS7 (ribosomal protein S7)
- RPL7A (ribosomal protein L7a)
- RPL14 (ribosomal protein L14)
- FSAF1 (40S small subunit processome assembly factor 1)
- WDR43 (WD repeat domain 43)
- NOLC1 (nucleolar and coiled-body phosphoprotein 1)
- NOC4L (nucleolar complex associated 4 homolog)
- BYSL (bystin like)
- NOL8 (nucleolar protein 8)
- SDE2 (spliceosome associated SDE2)
- RPS27L (ribosomal protein S27 like)
- REXO5 (RNA exonuclease 5)
- DDX54 (DEAD-box helicase 54)
- UTP3 (UTP3 small subunit processome component)
- RPS16 (ribosomal protein S16)
- NOP56 (NOP56 ribonucleoprotein)
- C1D (C1D nuclear receptor corepressor)
- DNTTIP2 (deoxynucleotidyltransferase terminal interacting protein 2)
- RPF1 (ribosome production factor 1 homolog)
- RPL26 (ribosomal protein L26)
- MPHOSPH6 (M-phase phosphoprotein 6)
- MTREX (Mtr4 exosome RNA helicase)
- MAK16 (MAK16 homolog)
- NOB1 (NIN1 (RPN12) binding protein 1 homolog)
- RIOK3 (RIO kinase 3)
- RPL5 (ribosomal protein L5)
- NOP14 (NOP14 nucleolar protein)
- RPL35A (ribosomal protein L35a)
- UTP18 (UTP18 small subunit processome component)
- DKC1 (dyskerin pseudouridine synthase 1)
- PIH1D2 (PIH1 domain containing 2)
- EXOSC2 (exosome component 2)
- NOL7 (nucleolar protein 7)
- SBDS (SBDS ribosome maturation factor)
- WDR12 (WD repeat domain 12)
- RPS17 (ribosomal protein S17)
- UTP14A (UTP14A small subunit processome component)
- UTP20 (UTP20 small subunit processome component)
- NOP53 (NOP53 ribosome biogenesis factor)
- DDX27 (DEAD-box helicase 27)
- PIN4 (peptidylprolyl cis/trans isomerase, NIMA-interacting 4)
- MPHOSPH10 (M-phase phosphoprotein 10)
- RPS14 (ribosomal protein S14)
- REXO1 (RNA exonuclease 1 homolog)
- DCAF13 (DDB1 and CUL4 associated factor 13)
- EXOSC4 (exosome component 4)
- ESF1 (ESF1 nucleolar pre-rRNA processing protein)
- DDX55 (DEAD-box helicase 55)
- RRP7A (ribosomal RNA processing 7 homolog A)
- DDX47 (DEAD-box helicase 47)
- TFB1M (transcription factor B1, mitochondrial)
- UTP6 (UTP6 small subunit processome component)
- LSM6 (LSM6 homolog, U6 small nuclear RNA and mRNA degradation associated)
- TRMT112 (tRNA methyltransferase activator subunit 11-2)
- PIH1D1 (PIH1 domain containing 1)
- RPL11 (ribosomal protein L11)
- RPS25 (ribosomal protein S25)
- RPS28 (ribosomal protein S28)
- UTP11 (UTP11 small subunit processome component)
- UTP15 (UTP15 small subunit processome component)
- RIOK2 (RIO kinase 2)
- TSR1 (TSR1 ribosome maturation factor)
- RCL1 (RNA terminal phosphate cyclase like 1)
- MTERF4 (mitochondrial transcription termination factor 4)
- DDX49 (DEAD-box helicase 49)
- DIS3 (DIS3 exosome endoribonuclease and 3'-5' exoribonuclease)
- XRN2 (5'-3' exoribonuclease 2)
- EXOSC5 (exosome component 5)
- NOL9 (nucleolar protein 9)
- ERI1 (exoribonuclease 1)
- WDR55 (WD repeat domain 55)
- BOP1 (BOP1 ribosomal biogenesis factor)
- NVL (nuclear VCP like)
- METTL5 (methyltransferase 5, N6-adenosine)
- RRP36 (ribosomal RNA processing 36)
- DDX10 (DEAD-box helicase 10)
- MRM2 (mitochondrial rRNA methyltransferase 2)
- PRKDC (protein kinase, DNA-activated, catalytic subunit)
